Compound: HUMAN CHORIONIC GONADOTROPIN
Species: Homo sapiens
Database: DGIdb

Targets (19):
- EREG (epiregulin): NCI
- CCN2 (cellular communication network factor 2): NCI
- CXCL10 (C-X-C motif chemokine ligand 10): NCI
- GHRL (ghrelin and obestatin prepropeptide): NCI
- AKR1C1 (aldo-keto reductase family 1 member C1): NCI
- APEX1 (apurinic/apyrimidinic endodeoxyribonuclease 1): NCI
- APOE (apolipoprotein E): NCI
- EDN3 (endothelin 3): NCI
- SLCO2B1 (solute carrier organic anion transporter family member 2B1): NCI
- BAX (BCL2 associated X, apoptosis regulator): NCI
- LIF (LIF interleukin 6 family cytokine): NCI
- IL2RA (interleukin 2 receptor subunit alpha): NCI
- TAC1 (tachykinin precursor 1): NCI
- IL2 (interleukin 2): NCI
- MAPK1 (mitogen-activated protein kinase 1): NCI
- LIPE (lipase E, hormone sensitive type): NCI
- ABCG2 (ATP binding cassette subfamily G member 2 (JR blood group)): NCI
- AMH (anti-Mullerian hormone): NCI
- EPO (erythropoietin): NCI
